BHLHE23 (basic helix-loop-helix family member e23)
Homo sapiens, ChEA3 tissue library, brain

Content: genes co-expressed with the factor in samples of this tissue

Co-expressed genes (300):
CSPG4P3Y, NEUROG1, GPR142, CSPG4P4Y, RP11-1E11.2, GS1-388B5.3, AC006328.1, AC012005.2, MAFA, ZNF877P, RP11-478C6.1, RP11-1006G14.5, NTRK1, XKR7, RFPL4AP3, CYP2D7, C19orf48P, MEMO1P4, SPON2, DEFB115, CHST8, RP11-1K3.1, MBD3L2, CHRNA1, MICAL1,
RP5-837O21.2, SNHG32, CSKMT, IGFBPL1, AC116050.1, DISP3, PKDCC, PCBP4, IL32, VWFP1, C16orf90, NHLH1, AFAP1, UTS2R, SAMD13, NEUROD4, AC011295.1, P2RX1, DBN1, GPRIN3, PCDHB8, RP11-262H14.5, GMIP, FSCN1, DLL3,
SCAND3, CTD-3162L10.5, HTR3A, ABCB5, SHOX2, STBD1, NHLH2, EBF3, MDGA1, PPP1R17, CACNA1H, TUBB3, TMEM107, RBMXL3, H4C1, PTX4, TRIM43, ROBO1, AL034550.1, GABARAPL3, FAM201B, ADCY9, RP11-440D17.2, SETP5, HES7,
RP11-118M12.2, EFNA2, CTD-2555K7.3, TMC5, RP11-540D14.8, DUSP15, TRGV5, PRSS12, SSTR5, NRL, BANK1, GFY, SHD, OAZ3, ADGRE3, F8A2, SLC44A3, H4C8, INSM1, GAA, H3C7, DRD2, FGF4, AC023274.6, CILP2,
GCK, RP11-112L18.1, PCDHB15, PTPRS, OR7E89P, CDH24, ABCA5, RP11-147B8.1, RP11-488L18.4, IFFO2, TBC1D16, ZNF75A, PLD3, HS3ST6, RBM46, DCHS2, GFRA1, MAB21L1, RYR1, RP11-304C16.2, OR6C73P, C16orf86, GPR153, H3C10, PTPRU,
CELSR3, EEPD1, RP11-541E12.1, GRM2, CRMP1, H3C11, FIGNL2, ANO7L1, CTC1, MAGED4, PLPPR3, PCDHA2, OSBPL10, ACLY, EPPK1, RP11-403B2.3, MEGF6, CASP3, ISL2, CH17-164J11.1, POU4F3, RP11-476I15.6, C19orf67, MFNG, RIMBP3B,
GPC2, AC003002.6, SCUBE2, FBXL14, ASB2, MMP23B, RP11-304C16.3, GATA4, DPYSL4, AC004951.5, ZFTA, EBF1, AQP10, DKKL1P1, SLC31A2, FLNC, TP53I11, MCIDAS, TMEM132A, RP11-196G11.1, RP11-177A2.5, TMEFF1, H4C13, CTD-2006C1.13, SLC36A1,
RP11-1070B7.2, CEACAMP2, H2BC17, TRAF4, PHOX2B, MAD1L1, CHD4, GPRASP3P1, DOCK6, THSD7B, KLK1, PHB2, H3C8, SPSB1, TTLL10, MEX3B, DNM1P24, PCDHB5, BTBD17, RP11-701H24.9, H2BC6, PCDHA6, MYT1, H2BC11, MYO18A,
SIM1, MPL, KREMEN2, NDUFS7, LIMD2, TMEM95, RP1-34B20.21, SUPT20HL2, MKRN6P, CCER2, ARSF, TPTE2P2, PMS2P2, H3C6, PFAS, ACER2, PMEL, TMEM238, RP5-862P8.3, H4C2, IGSF3, FADS2, ACAP3, SDK1, CHRNA3,
H4C11, H2AC6, CH17-248H7.3, CENPVL3, H3C13, CD163L1, CORO7, DOK7, DBP, MYCL, H3C15, H3C14, NPM1P14, MMP15, RP5-1050K3.3, DCHS1, SCN4A, NKAIN1, PTP4A3, H4C9, H3C1, SCRT1, H4C5, REM2, PLXNA1,
H2BC12L, H2AC8, RP11-557B9.1, RP11-80H5.5, RBMS1P1, RASD1, P2RX3, BHMT, INA, ASIC1, SH2D3A, RP11-211N8.3, EIF4A1, H4C14, PMS2P7, ONECUT2, HRC, WBP1, THSD7A, TRIM62, UBE2Q2P16, RP11-114H24.4, DNM1P48, EIF4G2, HES6,
LSS, TPTE2P4, UBAP2, TRAK1, TUBB2B, CCDC183, CTD-2583A14.10, CYP2D6, H2BC8, RCOR2, ARHGEF40, KIF19, TNFRSF19, SBF1P1, MIB1, DEFB124, H2BC7, TLE1, GADD45G, NTN3, CBLB, H4C6, LEFTY2, ZBTB46, PRKCI
